Organism: Rattus norvegicus
Source: Alliance of Genome Resources disease annotations
Evidence codes: IEA electronic annotation

Associated genes (2):
- Aicda (activation-induced cytidine deaminase): marker via orthology, IEA based on AICDA (Hsa)
- Pik3cg (phosphatidylinositol-4,5-bisphosphate 3-kinase, catalytic subunit gamma): implicated via orthology, IEA based on PIK3CG (Hsa)

Disease: swine influenza
An influenza that results in infection located in respiratory tract of pigs and humans, has material basis in Influenza C virus (Gammainfluenzavirus influenzae), or has material basis in Influenza A virus (Alphainfluenzavirus influenzae) including subtypes (H1N1, H1N2, H3N1, H3N2, and H2N3), which are transmitted by direct contact with infected pigs. The infection in humans has symptom fever, has symptom lethargy, has symptom lack of appetite, has symptom coughing, has symptom runny nose, has symptom sore throat, has symptom nausea, has symptom vomiting, and has symptom diarrhea.
Identifier: DOID:0050211
Parent terms: is a influenza
